resistance to chemicals: decreased (wighteone)
Saccharomyces cerevisiae S288C, Saccharomyces Genome Database phenotype annotations

Parent terms: is a resistance to chemicals: decreased

Genes whose perturbation gives this phenotype (79):
- CSR2 (Csr2p): null, classical genetics, hypersensitive relative to untreated controls based on the growth ratio PMID:37428107
- OST3 (dolichyl-diphosphooligosaccharide--protein glycotransferase OST3): null, classical genetics, sensitive relative to untreated controls PMID:37428107
- MNN10 (alpha-1,6-mannosyltransferase): null, classical genetics, sensitive relative to untreated controls PMID:37428107
- PEX3 (Pex3p): null, classical genetics, sensitive relative to untreated controls based on the growth ratio PMID:37428107
- DPP1 (bifunctional diacylglycerol diphosphate phosphatase/phosphatidate phosphatase): null, classical genetics, sensitive relative to untreated controls based on the growth ratio PMID:37428107
- PXA1 (ATP-binding cassette long-chain fatty acid transporter PXA1): null, classical genetics, sensitive relative to untreated controls based on the growth ratio PMID:37428107
- PEX10 (ubiquitin-protein ligase peroxin 10): null, classical genetics, sensitive relative to untreated controls based on the growth ratio PMID:37428107
- ALG6 (dolichyl-P-Glc:Man(9)GlcNAc(2)-PP-dolichol alpha-1,3-glucosyltransferase): null, classical genetics, sensitive relative to untreated controls PMID:37428107
- HIS1 (ATP phosphoribosyltransferase): null, classical genetics, hypersensitive relative to untreated controls based on the growth ratio PMID:37428107
- KAP120 (karyopherin KAP120): null, classical genetics, hypersensitive relative to untreated controls based on the growth ratio PMID:37428107
- EMP70 (Emp70p): null, classical genetics, hypersensitive relative to untreated controls based on the growth ratio PMID:37428107
- CPT1 (diacylglycerol cholinephosphotransferase): null, classical genetics, sensitive relative to untreated controls based on the growth ratio PMID:37428107
- ERG5 (C-22 sterol desaturase): null, classical genetics, sensitive relative to untreated controls based on the growth ratio PMID:37428107
- DGK1 (diacylglycerol kinase): null, classical genetics, sensitive relative to untreated controls based on the growth ratio PMID:37428107
- PEX13 (peroxin PEX13): null, classical genetics, sensitive relative to untreated controls based on the growth ratio PMID:37428107
- OPI3 (bifunctional phosphatidyl-N-methylethanolamine N-methyltransferase/phosphatidyl-N-dimethylethanolamine N-methyltransferase): null, classical genetics, sensitive relative to untreated controls based on the growth ratio PMID:37428107
- YLH47 (Ylh47p): null, classical genetics, hypersensitive relative to untreated controls based on the growth ratio PMID:37428107
- VAC8 (protein anchor VAC8): null, classical genetics, hypersensitive relative to untreated controls based on the growth ratio PMID:37428107
- YDC1 (alkaline dihydroceramidase): null, classical genetics, sensitive relative to untreated controls based on the growth ratio PMID:37428107
- ALG3 (dolichyl-P-Man:Man(5)GlcNAc(2)-PP-dolichol alpha-1,3-mannosyltransferase): null, classical genetics, sensitive relative to untreated controls PMID:37428107
- PEX17 (Pex17p): null, classical genetics, sensitive relative to untreated controls based on the growth ratio PMID:37428107
- GET4 (protein GET4): null, classical genetics, hypersensitive relative to untreated controls based on the growth ratio PMID:37428107
- ERG6 (sterol 24-C-methyltransferase): null, classical genetics, sensitive relative to untreated controls based on the growth ratio PMID:37428107
- PEX7 (Pex7p): null, classical genetics, sensitive relative to untreated controls based on the growth ratio PMID:37428107
- PEX27 (Pex27p): null, classical genetics, sensitive relative to untreated controls based on the growth ratio PMID:37428107
- ICE2 (Ice2p): null, classical genetics, hypersensitive relative to untreated controls based on the growth ratio PMID:37428107
- ELO3 (fatty acid elongase ELO3): null, classical genetics, sensitive relative to untreated controls based on the growth ratio PMID:37428107
- APE1 (metalloaminopeptidase APE1): null, classical genetics, hypersensitive relative to untreated controls based on the growth ratio PMID:37428107
- MOG1 (Ran GTPase-binding protein MOG1): null, classical genetics, hypersensitive relative to untreated controls based on the growth ratio PMID:37428107
- ERG24 (delta(14)-sterol reductase): null, classical genetics, sensitive relative to untreated controls based on the growth ratio PMID:37428107
- TGL3 (bifunctional triglyceride lipase/lysophosphatidylethanolamine acyltransferase): null, classical genetics, sensitive relative to untreated controls based on the growth ratio PMID:37428107
- ALG8 (dolichyl-P-Glc:Glc1Man(9)GlcNAc(2)-PP-dolichol alpha-1,3-glucosyltransferase): null, classical genetics, sensitive relative to untreated controls PMID:37428107
- ERG2 (C-8 sterol isomerase ERG2): null, classical genetics, sensitive relative to untreated controls based on the growth ratio PMID:37428107
- IRE1 (bifunctional endoribonuclease/protein kinase IRE1): null, classical genetics, hypersensitive relative to untreated controls based on the growth ratio PMID:37428107
- PEX32 (Pex32p): null, classical genetics, sensitive relative to untreated controls based on the growth ratio PMID:37428107
- SLK19 (Slk19p): null, classical genetics, hypersensitive relative to untreated controls based on the growth ratio PMID:37428107
- SLM1 (phosphatidylinositol 4,5-bisphosphate-binding protein): null, classical genetics, hypersensitive relative to untreated controls based on the growth ratio PMID:37428107
- PEX12 (ubiquitin-protein ligase peroxin 12): null, classical genetics, hypersensitive relative to untreated controls based on the growth ratio PMID:37428107
- ELO2 (fatty acid elongase ELO2): null, classical genetics, sensitive relative to untreated controls based on the growth ratio PMID:37428107
- PEX15 (Pex15p): null, classical genetics, sensitive relative to untreated controls based on the growth ratio PMID:37428107
- PEX34 (Pex34p): null, classical genetics, sensitive relative to untreated controls based on the growth ratio PMID:37428107
- POX1 (acyl-CoA oxidase): null, classical genetics, sensitive relative to untreated controls based on the growth ratio PMID:37428107
- VPS70 (putative zinc metalloprotease): null, classical genetics, hypersensitive relative to untreated controls based on the growth ratio PMID:37428107
- INO2 (Ino2p): null, classical genetics, sensitive relative to untreated controls based on the growth ratio PMID:37428107
- PEX19 (Pex19p): null, classical genetics, sensitive relative to untreated controls based on the growth ratio PMID:37428107
- GSF2 (Gsf2p): null, classical genetics, hypersensitive relative to untreated controls based on the growth ratio PMID:37428107
- SYH1 (Syh1p): null, classical genetics, hypersensitive relative to untreated controls based on the growth ratio PMID:37428107
- RPD3 (histone deacetylase RPD3): null, classical genetics, hypersensitive relative to untreated controls based on the growth ratio PMID:37428107
- TIM21 (Tim21p): null, classical genetics, hypersensitive relative to untreated controls based on the growth ratio PMID:37428107
- ADP1 (putative ATP-dependent permease ADP1): null, classical genetics, sensitive relative to untreated controls based on the growth ratio PMID:37428107
- LAM1 (Lam1p): null, classical genetics, sensitive relative to untreated controls PMID:37428107
- YNR065C (uncharacterized protein): null, classical genetics, hypersensitive relative to untreated controls based on the growth ratio PMID:37428107
- CLB2 (B-type cyclin CLB2): null, classical genetics, sensitive relative to untreated controls PMID:37428107
- RAX2 (Rax2p): null, classical genetics, hypersensitive relative to untreated controls based on the growth ratio PMID:37428107
- INO4 (Ino4p): null, classical genetics, sensitive relative to untreated controls based on the growth ratio PMID:37428107
- PDR5 (ATP-binding cassette multidrug transporter PDR5): null, classical genetics, sensitive relative to untreated controls based on the growth ratio PMID:37428107
- ALG12 (dolichyl-P-Man:Man(7)GlcNAc(2)-PP-dolichol alpha-1,6-mannosyltransferase): null, classical genetics, sensitive relative to untreated controls PMID:37428107
- PEX5 (Pex5p): null, classical genetics, sensitive relative to untreated controls based on the growth ratio PMID:37428107
- CHO2 (phosphatidylethanolamine N-methyltransferase): null, classical genetics, sensitive relative to untreated controls based on the growth ratio PMID:37428107
- SNQ2 (ATP-binding cassette transporter SNQ2): null, classical genetics, sensitive relative to untreated controls based on the growth ratio PMID:37428107
- ELM1 (serine/threonine protein kinase ELM1): null, classical genetics, hypersensitive relative to untreated controls based on the growth ratio PMID:37428107
- PEX4 (E2 ubiquitin-protein ligase peroxin 4): null, classical genetics, sensitive relative to untreated controls based on the growth ratio PMID:37428107
- COS10 (Cos10p): null, classical genetics, hypersensitive relative to untreated controls based on the growth ratio PMID:37428107
- PEP4 (proteinase A): null, classical genetics, hypersensitive relative to untreated controls based on the growth ratio PMID:37428107
- NCE102 (Nce102p): null, classical genetics, hypersensitive relative to untreated controls based on the growth ratio PMID:37428107
- PAH1 (phosphatidate phosphatase PAH1): null, classical genetics, sensitive relative to untreated controls based on the growth ratio PMID:37428107
- YET1 (Yet1p): null, classical genetics, hypersensitive relative to untreated controls based on the growth ratio PMID:37428107
- PDR12 (ATP-binding cassette multidrug transporter PDR12): null, classical genetics, sensitive relative to untreated controls based on the growth ratio PMID:37428107
- RAS1 (Ras family GTPase RAS1): null, classical genetics, hypersensitive relative to untreated controls based on the growth ratio PMID:37428107
- LEM3 (Lem3p): null, classical genetics, sensitive relative to untreated controls based on the change in time of detection PMID:37428107
- SIP3 (Sip3p): null, classical genetics, sensitive relative to untreated controls PMID:37428107
- PDR18 (ATP-binding cassette multidrug transporter PDR18): null, classical genetics, sensitive relative to untreated controls based on the growth ratio PMID:37428107
- PEX6 (AAA family ATPase peroxin 6): null, classical genetics, sensitive relative to untreated controls based on the growth ratio PMID:37428107
- DIE2 (dolichyl-P-Glc:Glc(2)Man(9)GlcNAc(2)-PP-dolichol alpha-1,2- glucosyltransferase): null, classical genetics, sensitive relative to untreated controls PMID:37428107
- GET1 (GET complex subunit GET1): null, classical genetics, hypersensitive relative to untreated controls based on the growth ratio PMID:37428107
- PEX31 (peroxisome biogenesis protein): null, classical genetics, sensitive relative to untreated controls based on the growth ratio PMID:37428107
- OST6 (dolichyl-diphosphooligosaccharide--protein glycotransferase): null, classical genetics, sensitive relative to untreated controls PMID:37428107
- LPP1 (phosphatidate phosphatase LPP1): null, classical genetics, sensitive relative to untreated controls based on the growth ratio PMID:37428107
- PDR15 (ATP-binding cassette multidrug transporter PDR15): null, classical genetics, sensitive relative to untreated controls based on the growth ratio PMID:37428107
